Disease: Nager acrofacial dysostosis
Species: Saccharomyces cerevisiae S288C
Database: Alliance of Genome Resources disease annotations
Description: An acrofacial dysostosis characterized by underdeveloped cheek bones, very small lower jaw, cleft palate, defects in the middle ear, absent eyelashes, and a notch in the lower eyelids called a coloboma, in children.
Identifier: DOID:5768
Synonyms: acrofacial dysostosis 1, Nager type; Acrofacial Dysostosis, Nager Type; AFD; AFD1; AFD, Nager type; Mandibulofacial dysostosis, Treacher Collins type, with limb anomalies
Parent terms: is a acrofacial dysostosis; is a Mandibulofacial Dysostosis
Evidence codes: IEA electronic annotation

Associated genes (1):
- HSH49 (U2 snRNP complex subunit HSH49): implicated via orthology, IEA based on SF3B4 (Hsa)
